Organism: Mus musculus
Source: MSigDB 2026.2.Mm, GO biological process

Members (20):
- Agrn (agrin)
- Cd81 (CD81 antigen)
- Dag1 (dystroglycan 1)
- Dlg4 (discs large MAGUK scaffold protein 4)
- Git1 (GIT ArfGAP 1)
- Grip2 (glutamate receptor interacting protein 2)
- Lama1 (laminin, alpha 1)
- Lamb1 (laminin B1)
- Lamc1 (laminin, gamma 1)
- Lrp4 (low density lipoprotein receptor-related protein 4)
- Mesd (mesoderm development LRP chaperone)
- Musk (muscle, skeletal, receptor tyrosine kinase)
- Nsf (N-ethylmaleimide sensitive fusion protein)
- Pick1 (protein interacting with C kinase 1)
- Ppfia1 (protein tyrosine phosphatase, receptor type, f polypeptide (PTPRF), interacting protein (liprin), alpha 1)
- Ptn (pleiotrophin)
- Snx27 (sorting nexin family member 27)
- Ssh1 (slingshot protein phosphatase 1)
- Tnfaip6 (tumor necrosis factor alpha induced protein 6)
- Zdhhc2 (zinc finger, DHHC domain containing 2)

Gene set: GOBP_POSITIVE_REGULATION_OF_RECEPTOR_CLUSTERING
positive regulation of receptor clustering
Exact source: GO:1903911
